Organism: Homo sapiens
Source: miEAA, GO Annotations indirect mature

microRNAs (111):
hsa-miR-192-5p, hsa-miR-4659a-3p, hsa-miR-491-3p, hsa-miR-4720-3p, hsa-miR-548az-5p, hsa-miR-6808-5p, hsa-miR-4794, hsa-miR-4736, hsa-miR-6894-3p, hsa-miR-664a-5p, hsa-miR-4317, hsa-miR-433-5p, hsa-miR-3665, hsa-miR-6893-5p, hsa-miR-6514-3p, hsa-miR-548t-5p, hsa-let-7f-1-3p, hsa-miR-328-3p, hsa-miR-4692, hsa-miR-181a-5p, hsa-let-7a-3p, hsa-miR-340-5p, hsa-miR-511-3p, hsa-miR-100-3p, hsa-miR-4793-3p,
hsa-miR-3974, hsa-miR-3140-3p, hsa-let-7c-5p, hsa-miR-1-3p, hsa-miR-410-3p, hsa-miR-6807-5p, hsa-miR-181c-5p, hsa-miR-661, hsa-miR-3116, hsa-miR-5590-3p, hsa-miR-142-5p, hsa-miR-3679-3p, hsa-miR-6840-5p, hsa-miR-4793-5p, hsa-miR-766-3p, hsa-miR-4768-3p, hsa-miR-517c-3p, hsa-miR-4666a-3p, hsa-miR-4738-3p, hsa-miR-191-5p, hsa-miR-181b-5p, hsa-miR-221-5p, hsa-miR-6502-3p, hsa-miR-4514, hsa-miR-7161-3p,
hsa-miR-4761-5p, hsa-miR-346, hsa-miR-7978, hsa-miR-223-3p, hsa-miR-425-5p, hsa-miR-598-3p, hsa-miR-23b-3p, hsa-miR-300, hsa-miR-5007-3p, hsa-miR-603, hsa-miR-4252, hsa-miR-4683, hsa-miR-381-3p, hsa-miR-124-3p, hsa-miR-181d-3p, hsa-let-7f-5p, hsa-miR-24-3p, hsa-miR-4753-3p, hsa-miR-6512-3p, hsa-miR-136-5p, hsa-let-7b-3p, hsa-miR-21-5p, hsa-miR-4804-3p, hsa-miR-4715-3p, hsa-miR-6849-3p,
hsa-miR-215-5p, hsa-miR-8485, hsa-miR-190a-3p, hsa-miR-26b-5p, hsa-miR-6716-3p, hsa-miR-6809-3p, hsa-miR-3064-3p, hsa-miR-3938, hsa-miR-27a-5p, hsa-miR-3156-5p, hsa-miR-517a-3p, hsa-miR-8073, hsa-miR-4659b-3p, hsa-miR-3145-3p, hsa-miR-125b-5p, hsa-miR-181d-5p, hsa-miR-5197-3p, hsa-miR-548n, hsa-miR-98-3p, hsa-miR-335-5p, hsa-miR-6888-5p, hsa-miR-508-5p, hsa-miR-4786-5p, hsa-let-7a-5p, hsa-miR-4433a-3p,
hsa-miR-6720-5p, hsa-miR-7703, hsa-miR-320a-3p, hsa-miR-4778-3p, hsa-miR-940, hsa-miR-6740-5p, hsa-miR-615-3p, hsa-miR-486-3p, hsa-miR-335-3p, hsa-let-7b-5p, hsa-miR-203a-3p

microRNA set: negative regulation of bone mineralization (GO:0030502)
